TMEM106B (Homo sapiens): relations recorded in curated interaction databases

TMEM106B interacts with ACSL3 (BioGRID) [PMID 33545068]; ACTN4 (BioGRID) [PMID 33545068]; ADAM10 (BioGRID) [PMID 33545068]; ADAM15 (BioGRID) [PMID 33545068]; ADPGK (BioGRID) [PMID 33545068]; AGR2 (BioGRID) [PMID 33545068]; AGTRAP (BioGRID) [PMID 35271311]; AHCY (BioGRID) [PMID 33545068]; ALDH3A2 (BioGRID) [PMID 33545068]; ALPI (BioGRID) [PMID 33545068]; ANTXR1 (BioGRID) [PMID 33545068]; ASIC4 (BioGRID) [PMID 33961781]; ASPH (BioGRID) [PMID 33545068]; ATF6 (BioGRID) [PMID 33545068]; ATP6AP1 (BioGRID) [PMID 32572497, 33545068]; ATP6AP2 (BioGRID) [PMID 33545068]; ATRN (BioGRID) [PMID 33545068]; B2M (BioGRID) [PMID 33545068]; B3GAT3 (BioGRID) [PMID 33961781]; BRI3BP (BioGRID) [PMID 33545068]; BSCL2 (BioGRID) [PMID 33545068]; BST2 (BioGRID) [PMID 33545068]; BTNL8 (IntAct/BioGRID) [PMID 26186194, 28514442, 33961781]; BUB3 (BioGRID) [PMID 33545068]; C3 (BioGRID) [PMID 33545068].
TMEM106B interacts with CACNA2D1 (BioGRID) [PMID 33545068]; CALR (BioGRID) [PMID 33545068]; CALU (BioGRID) [PMID 33545068]; CANX (IntAct/BioGRID) [PMID 29568061, 33545068]; CCDC134 (BioGRID) [PMID 33545068]; CCDC47 (BioGRID) [PMID 33545068]; CCPG1 (BioGRID) [PMID 33545068]; CD109 (BioGRID) [PMID 33545068]; CERCAM (BioGRID) [PMID 33545068]; CERS2 (BioGRID) [PMID 33545068]; CFL1 (BioGRID) [PMID 33545068]; CHID1 (BioGRID) [PMID 33545068]; CHMP2B (BioGRID) [PMID 26651479]; CKAP4 (BioGRID) [PMID 33545068]; CLPTM1 (BioGRID) [PMID 33545068]; CLPTM1L (BioGRID) [PMID 33545068]; CLU (BioGRID) [PMID 33545068]; CNPY2 (BioGRID) [PMID 33545068]; CNPY3 (BioGRID) [PMID 33545068]; CNTNAP1 (BioGRID) [PMID 33545068]; COL12A1 (BioGRID) [PMID 33545068]; COL5A1 (BioGRID) [PMID 33545068]; COLGALT1 (BioGRID) [PMID 33545068]; CPA4 (BioGRID) [PMID 33545068]; CPD (BioGRID) [PMID 33545068].
TMEM106B interacts with CRELD2 (BioGRID) [PMID 33545068]; CRTAP (BioGRID) [PMID 33545068]; CTSC (BioGRID) [PMID 33545068]; CTSD (BioGRID) [PMID 32572497]; CTSL (BioGRID) [PMID 33545068]; CTSZ (BioGRID) [PMID 33545068]; DDOST (BioGRID) [PMID 33545068]; DNAJA1 (BioGRID) [PMID 33545068]; DNAJB11 (BioGRID) [PMID 33545068]; DNAJB12 (BioGRID) [PMID 33545068]; DNAJC10 (BioGRID) [PMID 33545068]; DNAJC3 (BioGRID) [PMID 33545068]; DPP4 (BioGRID) [PMID 34709727]; EBP (BioGRID) [PMID 33545068]; ECE1 (BioGRID) [PMID 33545068]; ECEL1 (BioGRID) [PMID 33545068]; EDEM3 (BioGRID) [PMID 33545068]; EFEMP1 (BioGRID) [PMID 33545068]; EGFL7 (BioGRID) [PMID 33545068]; EGFR (BioGRID) [PMID 33545068]; EMC1 (BioGRID) [PMID 33545068]; EMC10 (BioGRID) [PMID 33545068]; EMC7 (BioGRID) [PMID 33545068]; ENDOD1 (BioGRID) [PMID 33545068]; ENG (BioGRID) [PMID 33545068].
TMEM106B interacts with ENPP1 (BioGRID) [PMID 33545068]; EOGT (BioGRID) [PMID 33545068]; ERAP1 (BioGRID) [PMID 33545068]; ERGIC1 (BioGRID) [PMID 33545068]; ERGIC2 (BioGRID) [PMID 33545068]; ERGIC3 (BioGRID) [PMID 33545068]; ERLEC1 (BioGRID) [PMID 33545068]; ERLIN1 (BioGRID) [PMID 33545068]; ERLIN2 (BioGRID) [PMID 33545068]; ERMP1 (BioGRID) [PMID 33545068]; ERO1A (BioGRID) [PMID 33545068]; ERP29 (BioGRID) [PMID 33545068]; ERP44 (BioGRID) [PMID 33545068]; EXT2 (BioGRID) [PMID 33545068]; FAM3C (BioGRID) [PMID 33545068]; FAT1 (BioGRID) [PMID 33545068]; FKBP10 (BioGRID) [PMID 33545068]; FKBP9 (BioGRID) [PMID 33545068]; FOXRED2 (BioGRID) [PMID 33545068]; GALNT2 (BioGRID) [PMID 33545068]; GALNT7 (BioGRID) [PMID 33545068]; GANAB (BioGRID) [PMID 33545068]; GBA1 (BioGRID) [PMID 33545068]; GLA (BioGRID) [PMID 33545068]; GLB1 (BioGRID) [PMID 33545068].
TMEM106B interacts with GLG1 (BioGRID) [PMID 33545068]; GLT8D1 (BioGRID) [PMID 33545068]; GNB4 (BioGRID) [PMID 33545068]; GOLIM4 (BioGRID) [PMID 33545068]; GOLPH3 (BioGRID) [PMID 35271311]; GP9 (BioGRID) [PMID 33961781]; GPAA1 (BioGRID) [PMID 33545068]; GPR180 (BioGRID) [PMID 33545068]; GPX8 (BioGRID) [PMID 33545068]; GUSB (BioGRID) [PMID 33545068]; GXYLT1 (BioGRID) [PMID 33545068]; HEXA (BioGRID) [PMID 33545068]; HEXB (BioGRID) [PMID 33545068]; HLA-A (BioGRID) [PMID 33545068]; HLA-C (BioGRID) [PMID 33545068, 33961781]; HLA-DPB1 (BioGRID) [PMID 33961781]; HLA-DRB1 (BioGRID) [PMID 33961781]; HLA-DRB3 (BioGRID) [PMID 33961781]; HSP90AA1 (BioGRID) [PMID 33545068]; HSP90B1 (BioGRID) [PMID 33545068]; HSPA13 (BioGRID) [PMID 33545068]; HSPA5 (BioGRID) [PMID 33545068]; HSPA6 (BioGRID) [PMID 33545068]; HTT (IntAct) [PMID 32814053]; HYOU1 (BioGRID) [PMID 33545068].
TMEM106B interacts with ICAM4 (BioGRID) [PMID 33961781]; IFI30 (BioGRID) [PMID 33545068]; IFITM1 (BioGRID) [PMID 33545068]; IKBIP (BioGRID) [PMID 33545068]; ITGA3 (BioGRID) [PMID 33545068]; ITGA5 (BioGRID) [PMID 33545068]; ITGAV (BioGRID) [PMID 33545068]; ITGB1 (BioGRID) [PMID 33545068]; L1CAM (BioGRID) [PMID 33545068]; LAMA5 (BioGRID) [PMID 33545068]; LAMB1 (BioGRID) [PMID 33545068]; LAMC1 (BioGRID) [PMID 33545068]; LAMC3 (BioGRID) [PMID 33545068]; LAMP1 (IntAct/BioGRID) [PMID 29568061, 33545068]; LAMP2 (BioGRID) [PMID 34079125]; LAMP3 (BioGRID) [PMID 34079125]; LAMTOR1 (BioGRID) [PMID 34079125, 35271311]; LANCL1 (BioGRID) [PMID 33545068]; LGR4 (BioGRID) [PMID 33545068]; LMAN1 (BioGRID) [PMID 33545068]; LMAN2 (BioGRID) [PMID 33545068]; LMAN2L (BioGRID) [PMID 33545068, 33961781]; LMF2 (BioGRID) [PMID 33545068]; LNPEP (BioGRID) [PMID 33545068]; LOXL2 (BioGRID) [PMID 33545068].
TMEM106B interacts with LPAR1 (BioGRID) [PMID 33961781]; LRPAP1 (BioGRID) [PMID 33545068]; MAGT1 (BioGRID) [PMID 33545068]; MAN2A1 (BioGRID) [PMID 33545068]; MANF (BioGRID) [PMID 33545068]; MESD (BioGRID) [PMID 33545068]; MEST (BioGRID) [PMID 33545068]; MET (BioGRID) [PMID 33545068]; MIA3 (BioGRID) [PMID 33545068]; MICA (BioGRID) [PMID 33545068]; MLEC (BioGRID) [PMID 33545068]; MOGS (BioGRID) [PMID 33545068]; MPZL1 (BioGRID) [PMID 33545068]; MYO1B (BioGRID) [PMID 33545068]; NCEH1 (BioGRID) [PMID 33545068]; NCLN (BioGRID) [PMID 33545068]; NCSTN (BioGRID) [PMID 33545068]; NENF (BioGRID) [PMID 33545068]; NOMO2 (BioGRID) [PMID 33545068]; NOTCH2 (BioGRID) [PMID 33545068]; NPC1 (BioGRID) [PMID 33144569, 33545068]; NTRK3 (IntAct/BioGRID) [PMID 35384245]; NUCB1 (BioGRID) [PMID 33545068]; NUCB2 (BioGRID) [PMID 33545068]; NUP210 (BioGRID) [PMID 33545068].
TMEM106B interacts with OLFM1 (BioGRID) [PMID 33545068]; OS9 (BioGRID) [PMID 33545068]; P3H1 (BioGRID) [PMID 33545068]; P3H3 (BioGRID) [PMID 33545068]; P3H4 (BioGRID) [PMID 33545068]; P4HA1 (BioGRID) [PMID 33545068]; P4HA2 (BioGRID) [PMID 33545068]; P4HB (BioGRID) [PMID 33545068]; P4HTM (BioGRID) [PMID 33545068]; PCMT1 (BioGRID) [PMID 33545068]; PCYOX1 (BioGRID) [PMID 33545068]; PDIA3 (BioGRID) [PMID 33545068]; PDIA4 (BioGRID) [PMID 33545068]; PDIA5 (BioGRID) [PMID 33545068]; PDIA6 (BioGRID) [PMID 33545068]; PHC3 (BioGRID) [PMID 35831314]; PIGG (BioGRID) [PMID 33545068]; PIGK (BioGRID) [PMID 33545068]; PIGO (BioGRID) [PMID 33545068]; PIGS (BioGRID) [PMID 33545068]; PIGT (BioGRID) [PMID 33545068]; PIP4P1 (BioGRID) [PMID 35271311]; PLD3 (BioGRID) [PMID 33545068]; PLOD1 (BioGRID) [PMID 33545068]; PLOD2 (BioGRID) [PMID 33545068].
TMEM106B interacts with PLOD3 (BioGRID) [PMID 33545068]; PLXNB2 (BioGRID) [PMID 33545068]; POFUT1 (BioGRID) [PMID 33545068]; POFUT2 (BioGRID) [PMID 33545068]; POGLUT1 (BioGRID) [PMID 33545068]; POGLUT2 (BioGRID) [PMID 33545068]; POGLUT3 (BioGRID) [PMID 33545068]; PON2 (BioGRID) [PMID 33545068]; PRKCSH (BioGRID) [PMID 33545068]; PRSS21 (BioGRID) [PMID 33545068]; PVR (BioGRID) [PMID 33545068]; PXDN (BioGRID) [PMID 33545068]; QSOX2 (BioGRID) [PMID 33545068]; RAB7A (BioGRID) [PMID 34432599]; RAB9A (BioGRID) [PMID 34079125]; RCN1 (BioGRID) [PMID 33545068]; RCN2 (BioGRID) [PMID 33545068]; RCN3 (BioGRID) [PMID 33545068]; RMND1 (BioGRID) [PMID 33961781]; RNF4 (BioGRID) [PMID 29180619]; RPN1 (BioGRID) [PMID 33545068]; RPN2 (BioGRID) [PMID 33545068]; SCARA3 (BioGRID) [PMID 33545068]; SCARB1 (BioGRID) [PMID 33545068]; SDF2L1 (BioGRID) [PMID 33545068].
TMEM106B interacts with SDF4 (BioGRID) [PMID 33545068]; SEC11A (BioGRID) [PMID 33545068]; SEC61A1 (BioGRID) [PMID 33545068]; SEC63 (BioGRID) [PMID 33545068]; SEL1L (BioGRID) [PMID 33545068]; SERPINH1 (BioGRID) [PMID 33545068]; SIGMAR1 (BioGRID) [PMID 33545068]; SLC25A3 (BioGRID) [PMID 33545068]; SLC25A6 (BioGRID) [PMID 33545068]; SLC30A7 (BioGRID) [PMID 33545068]; SLC35F6 (BioGRID) [PMID 35271311]; SLC39A4 (BioGRID) [PMID 33961781]; SLURP1 (BioGRID) [PMID 33961781]; SOAT1 (BioGRID) [PMID 33545068]; SPCS1 (BioGRID) [PMID 33545068]; SPCS3 (BioGRID) [PMID 33545068]; SPTLC1 (BioGRID) [PMID 33545068]; SRPRB (BioGRID) [PMID 33545068]; SSR1 (BioGRID) [PMID 33545068]; SSR4 (BioGRID) [PMID 33545068]; ST6GALNAC4 (BioGRID) [PMID 33545068]; STARD3NL (BioGRID) [PMID 35271311]; STK11IP (BioGRID) [PMID 35271311]; STOM (BioGRID) [PMID 33545068]; STT3A (BioGRID) [PMID 33545068].
TMEM106B interacts with STT3B (BioGRID) [PMID 33545068]; STX12 (BioGRID) [PMID 35271311]; STX7 (BioGRID) [PMID 35271311]; STYK1 (IntAct/BioGRID) [PMID 35384245]; SUMF2 (BioGRID) [PMID 33545068]; SURF4 (BioGRID) [PMID 33545068]; TAPBP (BioGRID) [PMID 33545068]; TECR (BioGRID) [PMID 33545068]; TGFB1 (BioGRID) [PMID 33545068]; TGOLN2 (IntAct/BioGRID) [PMID 29568061, 35696571]; THEM6 (BioGRID) [PMID 33545068]; TM9SF2 (BioGRID) [PMID 33545068]; TM9SF4 (BioGRID) [PMID 33545068]; TMCO1 (BioGRID) [PMID 33545068]; TMED10 (BioGRID) [PMID 33545068]; TMED2 (BioGRID) [PMID 33545068]; TMED4 (BioGRID) [PMID 33545068]; TMED7 (BioGRID) [PMID 33545068]; TMED9 (BioGRID) [PMID 33545068]; TMEM106A (BioGRID) [PMID 33961781]; TMEM106C (IntAct/BioGRID) [PMID 32296183, 35271311]; TMEM109 (BioGRID) [PMID 33545068]; TMEM192 (BioGRID) [PMID 33545068, 35271311]; TMEM259 (BioGRID) [PMID 33545068]; TMEM30A (BioGRID) [PMID 33545068].
TMEM106B interacts with TMEM33 (BioGRID) [PMID 33545068]; TMEM43 (BioGRID) [PMID 33545068]; TMPRSS11B (BioGRID) [PMID 34709727]; TMPRSS2 (BioGRID) [PMID 34709727]; TMPRSS4 (BioGRID) [PMID 34709727]; TMTC3 (BioGRID) [PMID 33545068]; TMX1 (BioGRID) [PMID 33545068]; TMX3 (BioGRID) [PMID 33545068]; TOMM40 (BioGRID) [PMID 31536960]; TOR1A (BioGRID) [PMID 33545068]; TOR1AIP1 (BioGRID) [PMID 33545068]; TOR1AIP2 (BioGRID) [PMID 33545068]; TOR1B (BioGRID) [PMID 33545068]; TOR3A (BioGRID) [PMID 33545068]; TP53 (BioGRID) [PMID 32807901]; TPT1 (BioGRID) [PMID 33545068]; TRDN (BioGRID) [PMID 33961781]; TRIM67 (BioGRID) [PMID 36215168]; TTC13 (BioGRID) [PMID 33545068]; TTC17 (BioGRID) [PMID 33545068]; TUSC3 (BioGRID) [PMID 33545068]; TXNDC12 (BioGRID) [PMID 33545068]; TXNDC15 (BioGRID) [PMID 33545068]; TXNDC5 (BioGRID) [PMID 33545068]; TYRO3 (IntAct/BioGRID) [PMID 35384245].
TMEM106B interacts with UGGT1 (BioGRID) [PMID 33545068]; UGGT2 (BioGRID) [PMID 33545068]; VAMP7 (BioGRID) [PMID 35271311]; XXYLT1 (BioGRID) [PMID 33545068]; ZMPSTE24 (BioGRID) [PMID 33545068].